microRNA set: GO0008328 ionotropic glutamate receptor complex
Species: Rattus norvegicus
Database: miEAA, miRWalk GO mature

microRNAs (1):
- rno-miR-181a-5p
